regulation of cytoplasmic translational initiation
Aspergillus nidulans FGSC A4, Gene Ontology annotations

Any process that modulates the frequency, rate or extent of cytoplasmic translational initiation.

Identifier: GO:1904688
Parent terms: is a regulation of translational initiation; is a regulation of cytoplasmic translation
Regulates: regulates cytoplasmic translational initiation
Child terms with annotated genes: regulation of formation of translation preinitiation complex (1); negative regulation of cytoplasmic translational initiation (1); regulation of cytoplasmic translational initiation in response to stress (1)
Aspect: biological process
Evidence codes: IEA electronic annotation

Genes annotated directly (1):
- ANIA_10734 (putative translational activator): involved in, IEA

Further genes annotated to more specific terms (1):
- ded1
